Phenotype: lamina rara interna
Species: Danio rerio
Database: ZFIN single-gene phenotypes, by affected structure or process
Description: Layer of the glomerular basement membrane adjacent to the glomerular capillary.
Identifier: ZFA:0005287
Parent terms: is a acellular anatomical structure; part of glomerular basement membrane
Aspect: zebrafish anatomy

Genes whose perturbation gives this phenotype (1):
- npnta (nephronectin a): (increased width) WT + MO2-npnta ZDB-PUB-211101-3; (structure, cavities) WT + MO2-npnta ZDB-PUB-170510-23
